Transcription factor: PPARG (peroxisome proliferator activated receptor gamma)
Organism: Homo sapiens
Source: TFLink, small-scale evidence

Targets (124):
- CYP4A11 (cytochrome P450 family 4 subfamily A member 11): chromatin immunoprecipitation assay, inferred by curator [GTRD, TRED]; PMID 27924024, 17202159
- SLC2A4 (solute carrier family 2 member 4): chromatin immunoprecipitation assay, inferred by curator [GTRD, TRRUST]; PMID 29087512, 16670091, 27924024
- ADAMTS4 (ADAM metallopeptidase with thrombospondin type 1 motif 4): chromatin immunoprecipitation assay, inferred by curator [GTRD, ReMap, TRED]; PMID 29126285, 27924024, 17202159
- TP53 (tumor protein p53): chromatin immunoprecipitation assay, electrophoretic mobility shift assay, inferred by curator [FANTOM4_via_DoRothEA, GTRD, HTRI, TRRUST]; PMID 20211142, 27924024, 14960510, 29087512, 22900683, 16887883
- CASP3 (caspase 3): chromatin immunoprecipitation assay, inferred by curator [GTRD, TRED]; PMID 27924024, 17202159
- ICAM1 (intercellular adhesion molecule 1): chromatin immunoprecipitation assay, inferred by curator [GTRD, ReMap, TRRUST]; PMID 17425601, 29087512, 29126285, 27924024
- NCOA4 (nuclear receptor coactivator 4): chromatin immunoprecipitation assay, inferred by curator [GTRD, ReMap, TRED]; PMID 29126285, 27924024, 17202159
- CAT (catalase): chromatin immunoprecipitation assay, inferred by curator [GTRD, ReMap, TRRUST]; PMID 29126285, 29087512, 20075562, 27924024
- FCER1A (Fc epsilon receptor Ia): chromatin immunoprecipitation assay, inferred by curator [GTRD, TRED]; PMID 27924024, 17202159
- ABCG2 (ATP binding cassette subfamily G member 2 (JR blood group)): chromatin immunoprecipitation assay, inferred by curator [GTRD, TRRUST]; PMID 16785230, 29087512, 27924024
- SAT1 (spermidine/spermine N1-acetyltransferase 1): chromatin immunoprecipitation assay, electrophoretic mobility shift assay, inferred by curator [GTRD, HTRI, TRED, TRRUST]; PMID 14506281, 27924024, 14750214, 17202159, 29087512, 22900683
- SLC38A1 (solute carrier family 38 member 1): chromatin immunoprecipitation assay, inferred by curator [GTRD, TRRUST]; PMID 27924024, 29087512, 14506281, 14750214
- BCL2L1 (BCL2 like 1): chromatin immunoprecipitation assay, inferred by curator [GTRD, TRRUST]; PMID 29087512, 27924024, 14960510
- PCK1 (phosphoenolpyruvate carboxykinase 1): chromatin immunoprecipitation assay, inferred by curator [GTRD, ReMap, TRED]; PMID 29126285, 27924024, 17202159
- DEFB103A;DEFB103B: inferred by curator [TRRUST]; PMID 20970965, 29087512
- PTEN (phosphatase and tensin homolog): chromatin immunoprecipitation assay, inferred by curator [GTRD, ReMap, TRRUST]; PMID 29126285, 16425225, 16775433, 27924024, 11378386, 20198337 and 1 more
- FASLG (Fas ligand): chromatin immunoprecipitation assay, inferred by curator [GTRD, ReMap, TRRUST]; PMID 29126285, 29087512, 18293083, 27924024
- UGT1A10 (UDP glucuronosyltransferase family 1 member A10): inferred by curator [TRED]; PMID 17202159
- CD40 (CD40 molecule): chromatin immunoprecipitation assay, inferred by curator [GTRD, TRED]; PMID 27924024, 17202159
- ACAT1 (acetyl-CoA acetyltransferase 1): chromatin immunoprecipitation assay, inferred by curator [GTRD, ReMap, TRRUST]; PMID 29087512, 29126285, 27924024, 19049899
- VEGFA (vascular endothelial growth factor A): chromatin immunoprecipitation assay, inferred by curator [GTRD, ReMap, TRED]; PMID 29126285, 27924024, 17202159
- FGF1 (fibroblast growth factor 1): chromatin immunoprecipitation assay, inferred by curator [GTRD, ReMap, TRRUST]; PMID 27924024, 29087512, 29126285, 22522926
- PLIN2 (perilipin 2): chromatin immunoprecipitation assay, inferred by curator [GTRD, KEGG_via_DoRothEA, ReMap, TRRUST]; PMID 29126285, 19571381, 27899662, 17322100, 11420178, 27924024 and 2 more
- SOCS7 (suppressor of cytokine signaling 7): chromatin immunoprecipitation assay, inferred by curator [GTRD, TRRUST]; PMID 20357037, 29087512, 27924024
- ERP44 (endoplasmic reticulum protein 44): chromatin immunoprecipitation assay, inferred by curator [GTRD, ReMap, TRRUST]; PMID 20484463, 29087512, 29126285, 27924024
- GK (glycerol kinase): chromatin immunoprecipitation assay, inferred by curator [GTRD, KEGG_via_DoRothEA, ReMap, TRRUST]; PMID 29126285, 27899662, 14749268, 27924024, 29087512
- ACAA1 (acetyl-CoA acyltransferase 1): chromatin immunoprecipitation assay, inferred by curator [GTRD, TRED]; PMID 27924024, 17202159
- MMP1 (matrix metallopeptidase 1): electrophoretic mobility shift assay, inferred by curator [HTRI, KEGG_via_DoRothEA, TRRUST]; PMID 15090544, 29087512, 22900683, 27899662
- BAD (BCL2 associated agonist of cell death): chromatin immunoprecipitation assay, inferred by curator [GTRD, TRRUST]; PMID 29087512, 27924024, 14960510
- PTGER2 (prostaglandin E receptor 2): chromatin immunoprecipitation assay, inferred by curator [GTRD, TRED]; PMID 27924024, 17202159
- PTHLH (parathyroid hormone like hormone): chromatin immunoprecipitation assay, inferred by curator [GTRD, TRED]; PMID 27924024, 17202159
- EDN1 (endothelin 1): chromatin immunoprecipitation assay, inferred by curator [GTRD, ReMap, TRED]; PMID 29126285, 27924024, 17202159
- LPL (lipoprotein lipase): chromatin immunoprecipitation assay, inferred by curator [GTRD, TRED]; PMID 27924024, 17202159
- SLC5A5 (solute carrier family 5 member 5): chromatin immunoprecipitation assay, inferred by curator [ReMap, TRRUST]; PMID 29087512, 29126285, 17614769
- ERO1A (endoplasmic reticulum oxidoreductase 1 alpha): chromatin immunoprecipitation assay, inferred by curator [GTRD, TRRUST]; PMID 18177270, 29087512, 27924024
- APOBR (apolipoprotein B receptor): chromatin immunoprecipitation assay, inferred by curator [GTRD, TRRUST]; PMID 29087512, 12700342, 27924024
- ESR1 (estrogen receptor 1): chromatin immunoprecipitation assay, inferred by curator [GTRD, TRED]; PMID 27924024, 17202159
- NOL3 (nucleolar protein 3): chromatin immunoprecipitation assay, inferred by curator [GTRD, TRED]; PMID 27924024, 17202159
- MYB (MYB proto-oncogene, transcription factor): chromatin immunoprecipitation assay, inferred by curator [GTRD, TRED]; PMID 27924024, 17202159
- MYC (MYC proto-oncogene, bHLH transcription factor): chromatin immunoprecipitation assay, inferred by curator [GTRD, ReMap, TRED, TRRUST]; PMID 29126285, 27924024, 11973610, 17202159, 29087512
- FABP4 (fatty acid binding protein 4): chromatin immunoprecipitation assay, inferred by curator [GTRD, KEGG_via_DoRothEA, ReMap, TRRUST]; PMID 29126285, 27899662, 17322100, 21047783, 11574398, 27924024 and 1 more
- CDKN1A (cyclin dependent kinase inhibitor 1A): chromatin immunoprecipitation assay, inferred by curator [GTRD, TFe_via_DoRothEA, TRED, TRRUST]; PMID 22458515, 15041706, 27924024, 17202159, 29087512
- ANGPTL4 (angiopoietin like 4): chromatin immunoprecipitation assay, inferred by curator [GTRD, KEGG_via_DoRothEA, ReMap, TRED, TRRUST]; PMID 29126285, 27899662, 15190076, 27924024, 14570927, 17202159 and 1 more
- IL6 (interleukin 6): chromatin immunoprecipitation assay, inferred by curator [GTRD, TRED]; PMID 27924024, 17202159
- ADAM28 (ADAM metallopeptidase domain 28): chromatin immunoprecipitation assay, inferred by curator [GTRD, TRED]; PMID 27924024, 17202159
- MMP9 (matrix metallopeptidase 9): chromatin immunoprecipitation assay, inferred by curator [GTRD, TRED, TRRUST]; PMID 17202159, 20021931, 29087512, 27924024
- GATA3 (GATA binding protein 3): chromatin immunoprecipitation assay, inferred by curator [GTRD, TRED]; PMID 27924024, 17202159
- ADAMTS3 (ADAM metallopeptidase with thrombospondin type 1 motif 3): chromatin immunoprecipitation assay, inferred by curator [GTRD, TRED]; PMID 27924024, 17202159
- CYP19A1 (cytochrome P450 family 19 subfamily A member 1): chromatin immunoprecipitation assay, inferred by curator [GTRD, TRED]; PMID 27924024, 17202159
- RETN (resistin): inferred by curator [TRED, TRRUST]; PMID 17202159, 29087512, 12504108, 20360975
- APOB (apolipoprotein B): chromatin immunoprecipitation assay, inferred by curator [GTRD, TRED, TRRUST]; PMID 16542871, 17202159, 29087512, 27924024
- NR1H3 (nuclear receptor subfamily 1 group H member 3): chromatin immunoprecipitation assay, inferred by curator [FANTOM4_via_DoRothEA, GTRD, KEGG_via_DoRothEA, ReMap, TRED, TRRUST]; PMID 29126285, 11604492, 27899662, 20211142, 27924024, 17202159 and 2 more
- PPP2R2C (protein phosphatase 2 regulatory subunit Bgamma): inferred by curator [TRED]; PMID 17202159
- SEMA6B (semaphorin 6B): chromatin immunoprecipitation assay, inferred by curator [GTRD, TRED]; PMID 27924024, 17202159
- SCGB1D1 (secretoglobin family 1D member 1): inferred by curator [TRED]; PMID 17202159
- PTGS2 (prostaglandin-endoperoxide synthase 2): chromatin immunoprecipitation assay, inferred by curator [GTRD, ReMap, TRED, TRRUST]; PMID 11278336, 16506021, 29126285, 14555539, 27924024, 17202159 and 3 more
- KLF4 (KLF transcription factor 4): chromatin immunoprecipitation assay, inferred by curator [GTRD, ReMap, TRRUST]; PMID 29087512, 23275339, 29126285, 27924024
- ATP2A2 (ATPase sarcoplasmic/endoplasmic reticulum Ca2+ transporting 2): chromatin immunoprecipitation assay, inferred by curator [GTRD, TRED, TRRUST]; PMID 17202159, 22240811, 29087512, 27924024
- GADD45G (growth arrest and DNA damage inducible gamma): chromatin immunoprecipitation assay, inferred by curator [GTRD, ReMap, TRED]; PMID 29126285, 27924024, 17202159
- REN (renin): chromatin immunoprecipitation assay, inferred by curator [GTRD, TRRUST]; PMID 27924024, 29087512, 18483152, 17785633
- PPARGC1A (PPARG coactivator 1 alpha): chromatin immunoprecipitation assay, inferred by curator [GTRD, TRED]; PMID 27924024, 17202159
- PDK2 (pyruvate dehydrogenase kinase 2): chromatin immunoprecipitation assay, inferred by curator [GTRD, TRRUST]; PMID 27924024, 29087512, 15955060
- ADIPOR1 (adiponectin receptor 1): chromatin immunoprecipitation assay, inferred by curator [GTRD, TRED]; PMID 27924024, 17202159
- CLDN2 (claudin 2): chromatin immunoprecipitation assay, inferred by curator [GTRD, TRRUST]; PMID 27924024, 29087512, 16688762
- GCK (glucokinase): chromatin immunoprecipitation assay, inferred by curator [GTRD, TRED]; PMID 27924024, 17202159
- SMAD3 (SMAD family member 3): chromatin immunoprecipitation assay, inferred by curator [GTRD, ReMap, TRED]; PMID 29126285, 27924024, 17202159
- TSHR (thyroid stimulating hormone receptor): chromatin immunoprecipitation assay, inferred by curator [GTRD, ReMap, TRRUST]; PMID 29087512, 29126285, 27924024, 17614769
- SOAT1 (sterol O-acyltransferase 1): chromatin immunoprecipitation assay, inferred by curator [GTRD, ReMap, TRRUST]; PMID 29087512, 29126285, 27924024, 19049899
- MAP4K2 (mitogen-activated protein kinase kinase kinase kinase 2): chromatin immunoprecipitation assay, inferred by curator [GTRD, ReMap, TRED]; PMID 29126285, 27924024, 17202159
- GADD45B (growth arrest and DNA damage inducible beta): chromatin immunoprecipitation assay, inferred by curator [GTRD, ReMap, TRED]; PMID 29126285, 27924024, 17202159
- CSF1 (colony stimulating factor 1): chromatin immunoprecipitation assay, inferred by curator [GTRD, TRRUST]; PMID 18566389, 29087512, 27924024
- SERPINE1 (serpin family E member 1): chromatin immunoprecipitation assay, inferred by curator [GTRD, ReMap, TRED, TRRUST]; PMID 29126285, 27924024, 10073956, 17202159, 29087512
- CCNE1 (cyclin E1): chromatin immunoprecipitation assay, inferred by curator [GTRD, TRRUST]; PMID 29087512, 27924024, 14960510
- ESR2 (estrogen receptor 2): chromatin immunoprecipitation assay, inferred by curator [GTRD, ReMap, TRED]; PMID 29126285, 27924024, 17202159
- CFLAR (CASP8 and FADD like apoptosis regulator): chromatin immunoprecipitation assay, inferred by curator [GTRD, TRRUST]; PMID 17172826, 29087512, 27924024
- JAG1 (jagged canonical Notch ligand 1): chromatin immunoprecipitation assay, inferred by curator [GTRD, ReMap, TRRUST]; PMID 29087512, 29126285, 27924024, 20436223
- EGFR (epidermal growth factor receptor): chromatin immunoprecipitation assay, inferred by curator [GTRD, ReMap, TRED, TRRUST]; PMID 15486348, 29126285, 27924024, 17202159, 29087512
- AGER (advanced glycosylation end-product specific receptor): chromatin immunoprecipitation assay, inferred by curator [GTRD, TRRUST]; PMID 29087512, 27924024, 18855759
- ADIPOR2 (adiponectin receptor 2): chromatin immunoprecipitation assay, inferred by curator [GTRD, TRED]; PMID 27924024, 17202159
- CCND2 (cyclin D2): chromatin immunoprecipitation assay, inferred by curator [GTRD, ReMap, TRED]; PMID 29126285, 27924024, 17202159
- LRP1 (LDL receptor related protein 1): chromatin immunoprecipitation assay, electrophoretic mobility shift assay, inferred by curator [GTRD, HTRI, ReMap]; PMID 29126285, 27924024, 12551936, 22900683
- GADD45A (growth arrest and DNA damage inducible alpha): chromatin immunoprecipitation assay, inferred by curator [GTRD, ReMap, TRED]; PMID 29126285, 27924024, 17202159
- PDHA1 (pyruvate dehydrogenase E1 subunit alpha 1): chromatin immunoprecipitation assay, inferred by curator [GTRD, ReMap, TRED]; PMID 29126285, 27924024, 17202159
- APOA1 (apolipoprotein A1): chromatin immunoprecipitation assay, inferred by curator [GTRD, TRED]; PMID 27924024, 17202159
- GDF15 (growth differentiation factor 15): chromatin immunoprecipitation assay, inferred by curator [GTRD, ReMap, TRRUST]; PMID 29087512, 14662774, 29126285, 27924024
- TNFRSF11B (TNF receptor superfamily member 11b): chromatin immunoprecipitation assay, inferred by curator [GTRD, TRED, TRRUST]; PMID 12056809, 17202159, 29087512, 27924024
- ACOX1 (acyl-CoA oxidase 1): chromatin immunoprecipitation assay, inferred by curator [GTRD, ReMap, TRED]; PMID 29126285, 27924024, 17202159
- SCARB1 (scavenger receptor class B member 1): chromatin immunoprecipitation assay, inferred by curator [GTRD, HTRI, TRED]; PMID 17202159, 27924024, 22900683, 19156545
- HES1 (hes family bHLH transcription factor 1): chromatin immunoprecipitation assay, inferred by curator [GTRD, ReMap, TRED]; PMID 29126285, 27924024, 17202159
- LIPA (lipase A, lysosomal acid type): chromatin immunoprecipitation assay, inferred by curator [GTRD, TRED]; PMID 27924024, 17202159
- NOTCH4 (notch receptor 4): chromatin immunoprecipitation assay, inferred by curator [GTRD, TRRUST]; PMID 29087512, 27924024, 20436223
- VLDLR (very low density lipoprotein receptor): chromatin immunoprecipitation assay, inferred by curator [GTRD, ReMap, TRRUST]; PMID 19861583, 29087512, 29126285, 27924024
- BRS3 (bombesin receptor subtype 3): inferred by curator [TRRUST]; PMID 17355223, 29087512
- APOE (apolipoprotein E): chromatin immunoprecipitation assay, inferred by curator [GTRD, TRED]; PMID 27924024, 17202159
- GATD3 (glutamine amidotransferase class 1 domain containing 3): inferred by curator [TRED]; PMID 17202159
- CD36 (CD36 molecule (CD36 blood group)): chromatin immunoprecipitation assay, inferred by curator [GTRD, KEGG_via_DoRothEA, ReMap, TRED, TRRUST]; PMID 11795270, 29126285, 27899662, 17322100, 15104237, 27924024 and 2 more
- UGT1A9 (UDP glucuronosyltransferase family 1 member A9): inferred by curator [TRRUST]; PMID 29087512, 12582161
- UCP1 (uncoupling protein 1): inferred by curator [TRED]; PMID 17202159
- MED1 (mediator complex subunit 1): chromatin immunoprecipitation assay, inferred by curator [GTRD, TRED]; PMID 27924024, 17202159
- HMOX1 (heme oxygenase 1): chromatin immunoprecipitation assay, inferred by curator [GTRD, ReMap, TRRUST]; PMID 17413033, 29087512, 29126285, 27924024
- ADIPOQ (adiponectin, C1Q and collagen domain containing): chromatin immunoprecipitation assay, inferred by curator [GTRD, KEGG_via_DoRothEA, ReMap, TFe_via_DoRothEA, TRED, TRRUST]; PMID 20484463, 29126285, 22458515, 27899662, 19833717, 27924024 and 3 more
- NCOA6 (nuclear receptor coactivator 6): chromatin immunoprecipitation assay, inferred by curator [GTRD, TRED]; PMID 27924024, 17202159
- SLC9A1 (solute carrier family 9 member A1): chromatin immunoprecipitation assay, inferred by curator [GTRD, TRRUST]; PMID 19887620, 29087512, 27924024
- SOCS4 (suppressor of cytokine signaling 4): chromatin immunoprecipitation assay, inferred by curator [GTRD, ReMap, TRRUST]; PMID 20357037, 29087512, 29126285, 27924024
- CAV1 (caveolin 1): chromatin immunoprecipitation assay, inferred by curator [GTRD, TRRUST]; PMID 17764562, 29087512, 27924024
- POU2F1 (POU class 2 homeobox 1): chromatin immunoprecipitation assay, inferred by curator [GTRD, TRED, TRRUST]; PMID 17202159, 12881480, 29087512, 27924024
- TXNIP (thioredoxin interacting protein): chromatin immunoprecipitation assay, inferred by curator [GTRD, ReMap, TRRUST]; PMID 29087512, 29126285, 27924024, 19808645
- DBI (diazepam binding inhibitor, acyl-CoA binding protein): chromatin immunoprecipitation assay, inferred by curator [GTRD, ReMap, TRED, TRRUST]; PMID 29126285, 27924024, 17202159, 29087512, 12015306
- CCND1 (cyclin D1): chromatin immunoprecipitation assay, inferred by curator [GTRD, TRED, TRRUST]; PMID 15486348, 15193259, 15041706, 27924024, 17202159, 29087512
- CD83 (CD83 molecule): chromatin immunoprecipitation assay, inferred by curator [GTRD, TRED, TRRUST]; PMID 15356156, 17202159, 29087512, 27924024
- CEBPA (CCAAT enhancer binding protein alpha): chromatin immunoprecipitation assay, inferred by curator [GTRD, ReMap, TRRUST]; PMID 15867211, 19059241, 29126285, 15632071, 16580992, 27924024 and 1 more
- NR1D1 (nuclear receptor subfamily 1 group D member 1): chromatin immunoprecipitation assay, inferred by curator [GTRD, ReMap, TFactS_via_DoRothea, TRED]; PMID 29126285, 22761861, 27924024, 12821652, 17202159
- TG (thyroglobulin): chromatin immunoprecipitation assay, inferred by curator [GTRD, TRRUST]; PMID 29087512, 27924024, 17614769
- CIITA (class II major histocompatibility complex transactivator): chromatin immunoprecipitation assay, inferred by curator [GTRD, TRRUST]; PMID 19358337, 17611194, 27924024, 29087512, 11861426
- GLYAT (glycine-N-acyltransferase): chromatin immunoprecipitation assay, inferred by curator [GTRD, TRRUST]; PMID 29087512, 20075562, 27924024
- RARB (retinoic acid receptor beta): chromatin immunoprecipitation assay, inferred by curator [GTRD, TRED, TRRUST]; PMID 17202159, 12839938, 29087512, 27924024
- UCP2 (uncoupling protein 2): chromatin immunoprecipitation assay, inferred by curator [GTRD, ReMap, TRED]; PMID 29126285, 27924024, 17202159
- KCTD11 (potassium channel tetramerization domain containing 11): chromatin immunoprecipitation assay, inferred by curator [GTRD, ReMap, TRRUST]; PMID 29126285, 27924024, 17785633, 29087512, 18483152
- SLC26A1 (solute carrier family 26 member 1): inferred by curator [TRRUST]; PMID 29087512, 14506281, 14750214
- CYP27A1 (cytochrome P450 family 27 subfamily A member 1): chromatin immunoprecipitation assay, inferred by curator [GTRD, TRED]; PMID 27924024, 17202159
- AKT1 (AKT serine/threonine kinase 1): chromatin immunoprecipitation assay, inferred by curator [GTRD, TRED]; PMID 27924024, 17202159
- CPT1B (carnitine palmitoyltransferase 1B): chromatin immunoprecipitation assay, inferred by curator [GTRD, KEGG_via_DoRothEA, ReMap, TRED, TRRUST]; PMID 29126285, 27899662, 27924024, 15356291, 17202159, 29087512
- LIPE (lipase E, hormone sensitive type): chromatin immunoprecipitation assay, inferred by curator [GTRD, ReMap, TRRUST]; PMID 29126285, 29087512, 16269451, 27924024
- BCL2 (BCL2 apoptosis regulator): chromatin immunoprecipitation assay, electrophoretic mobility shift assay, inferred by curator [GTRD, HTRI, TRED, TRRUST]; PMID 15067355, 27924024, 14960510, 17202159, 29087512, 22900683
